Organism: Mus musculus
Source: miEAA, miRTarBase mature

microRNAs (2):
- mmu-miR-15a-5p
- mmu-miR-17-5p

microRNA set: Klhl2
